Set: EPI-2064-1 (ERBB2)
Species: Homo sapiens
Database: Harmonizome dataset NURSA Protein Complexes
Set type: protein complex
Association: protein-protein complex associations by identification of protein in complex recovered using IP-MS
Measurement: protein complex by immuno-precipitation followed by mass spectrometry

Genes (108):
MYL12B, RPL11, RFC5, RPS4X, RPL17, NUMA1, MTREX, GNL3, POLDIP3, PGAM5, CLCF1, CCDC80, LOC100289290, ASAP2, RPL10A, RPL27, RPL24, TUBB, EXOSC10, CD82, DDX18, HSPA5, PUM1, RBM15, NUCLEOLIN,
POLR1E, BARD1, EPRS1, SPTY2D1, RPL7, EXOSC2, RPL3, WDR36, UBQLN1, NHP2, TOP2A, ACTBL2, RUVBL2, RPL12, MYH9, TCOF1, TUBA1C, ACTG1, DDX5, RPS8, DDX21, TBL3, DSG1, RFC4, EXOSC6,
LACRT, BPIFB6, HNRNPU, POLR1C, DSP, RPS13, TUBB4B, EXOSC4, TMLHE, POLR1B, RPLP0, PCMT1, LMNA, NOP56, RPL7A, CYP2W1, NOP2, PRPF19, AKAP4, RFC1, NKX6-2, NOLC1, ARHGEF17, RPS2, RPS11,
RPS18, EXOSC9, ALYREF, OTOF, NPM1, CAST, RPL13, CDC5L, HSPA1A, EEF1A1, SYNE2, RPS3A, PIK3CA, H2BC10, ARG1, HSPA8, PCBP1, TOP2B, DCD, FLNA, RFC3, GAPDH, SLTM, ZEB1, NAT10,
MDC1, POLR2E, RPL8, RFC2, MKI67, HSPB1, LCN1, EIF4A1
